ZNF621
Homo sapiens, miEAA, miRTarBase mature

microRNAs (76):
- hsa-miR-1208
- hsa-miR-122b-5p
- hsa-miR-134-5p
- hsa-miR-136-5p
- hsa-miR-141-3p
- hsa-miR-143-5p
- hsa-miR-149-5p
- hsa-miR-183-5p
- hsa-miR-1972
- hsa-miR-200a-3p
- hsa-miR-200b-3p
- hsa-miR-200c-3p
- hsa-miR-200c-5p
- hsa-miR-2115-3p
- hsa-miR-24-3p
- hsa-miR-2682-3p
- hsa-miR-296-3p
- hsa-miR-3118
- hsa-miR-3136-5p
- hsa-miR-3155a
- hsa-miR-3155b
- hsa-miR-3190-3p
- hsa-miR-3681-5p
- hsa-miR-369-3p
- hsa-miR-378j
- hsa-miR-411-5p
- hsa-miR-4251
- hsa-miR-4284
- hsa-miR-429
- hsa-miR-4320
- hsa-miR-433-5p
- hsa-miR-4438
- hsa-miR-4439
- hsa-miR-4460
- hsa-miR-4513
- hsa-miR-452-5p
- hsa-miR-4676-3p
- hsa-miR-4716-5p
- hsa-miR-4727-3p
- hsa-miR-4733-5p
- hsa-miR-4772-3p
- hsa-miR-4781-3p
- hsa-miR-4782-5p
- hsa-miR-484
- hsa-miR-488-3p
- hsa-miR-5001-3p
- hsa-miR-515-5p
- hsa-miR-518c-5p
- hsa-miR-519e-5p
- hsa-miR-550a-3p
- hsa-miR-5587-5p
- hsa-miR-5692a
- hsa-miR-5693
- hsa-miR-5706
- hsa-miR-580-3p
- hsa-miR-589-3p
- hsa-miR-6499-3p
- hsa-miR-6736-3p
- hsa-miR-6757-3p
- hsa-miR-6781-3p
- hsa-miR-6787-3p
- hsa-miR-6796-3p
- hsa-miR-6801-5p
- hsa-miR-6832-5p
- hsa-miR-6839-5p
- hsa-miR-6849-5p
- hsa-miR-6855-3p
- hsa-miR-6857-3p
- hsa-miR-6890-3p
- hsa-miR-7151-3p
- hsa-miR-764
- hsa-miR-8084
- hsa-miR-8485
- hsa-miR-892c-3p
- hsa-miR-99a-3p
- hsa-miR-99b-3p
